# mes-2 (Histone-lysine N-methyltransferase mes-2) (part 1 of 2)

Organism: Caenorhabditis elegans
Source: GTRD 18.06
Method: at least one ChIP-seq meta-cluster of the factor in the promoter, -1000 to +100 bp from the transcription start site

Bound genes (4564):
21ur-10034 21ur-10079 21ur-1019 21ur-10205 21ur-10279 21ur-10291 21ur-10433 21ur-10491 21ur-10547 21ur-1058 21ur-10581 21ur-10649 21ur-10710 21ur-10803 21ur-10851 21ur-10890 21ur-10927 21ur-10941 21ur-11063 21ur-11090 21ur-11151 21ur-11168 21ur-11187 21ur-11194 21ur-11261
21ur-11355 21ur-1139 21ur-11529 21ur-11604 21ur-11631 21ur-11678 21ur-11780 21ur-11966 21ur-12119 21ur-12120 21ur-12138 21ur-12218 21ur-12279 21ur-12373 21ur-12378 21ur-12380 21ur-12468 21ur-12485 21ur-12496 21ur-12499 21ur-1261 21ur-12748 21ur-12756 21ur-12759 21ur-12794
21ur-12798 21ur-12807 21ur-12859 21ur-12945 21ur-12952 21ur-12998 21ur-13 21ur-13014 21ur-13029 21ur-13138 21ur-13200 21ur-13202 21ur-13227 21ur-13256 21ur-13268 21ur-13318 21ur-13331 21ur-13371 21ur-13429 21ur-13444 21ur-13468 21ur-13480 21ur-13550 21ur-1359 21ur-13616
21ur-13673 21ur-1368 21ur-13723 21ur-13751 21ur-138 21ur-13808 21ur-13946 21ur-13979 21ur-14023 21ur-14025 21ur-14027 21ur-14033 21ur-14051 21ur-14129 21ur-14207 21ur-14295 21ur-14312 21ur-14318 21ur-14492 21ur-14503 21ur-14662 21ur-14678 21ur-14704 21ur-14724 21ur-14797
21ur-14806 21ur-14870 21ur-14944 21ur-14951 21ur-14983 21ur-150 21ur-15001 21ur-15008 21ur-15024 21ur-15064 21ur-15099 21ur-15210 21ur-15257 21ur-15409 21ur-15445 21ur-15491 21ur-15522 21ur-15640 21ur-15670 21ur-1581 21ur-1645 21ur-1867 21ur-1908 21ur-220 21ur-2237
21ur-2239 21ur-2256 21ur-2296 21ur-2298 21ur-2361 21ur-2383 21ur-2427 21ur-2462 21ur-2469 21ur-2764 21ur-2771 21ur-2830 21ur-2888 21ur-2953 21ur-2971 21ur-3019 21ur-3044 21ur-3160 21ur-3285 21ur-3402 21ur-3653 21ur-3718 21ur-3785 21ur-3824 21ur-3838
21ur-3939 21ur-3995 21ur-4073 21ur-409 21ur-4138 21ur-4225 21ur-4291 21ur-4553 21ur-4612 21ur-4616 21ur-4621 21ur-4785 21ur-4887 21ur-4977 21ur-5218 21ur-5279 21ur-5389 21ur-5470 21ur-5528 21ur-5535 21ur-5629 21ur-5743 21ur-5791 21ur-5867 21ur-5899
21ur-592 21ur-6072 21ur-6144 21ur-6245 21ur-6279 21ur-6356 21ur-6416 21ur-6465 21ur-6489 21ur-6496 21ur-6499 21ur-6544 21ur-6715 21ur-6721 21ur-6749 21ur-6793 21ur-7009 21ur-7052 21ur-7216 21ur-7265 21ur-7304 21ur-7330 21ur-7385 21ur-7402 21ur-7423
21ur-7544 21ur-7722 21ur-7725 21ur-7860 21ur-7892 21ur-7899 21ur-7955 21ur-7991 21ur-8108 21ur-8200 21ur-8209 21ur-8258 21ur-8271 21ur-8297 21ur-8401 21ur-844 21ur-8450 21ur-8481 21ur-8564 21ur-8623 21ur-8627 21ur-8646 21ur-865 21ur-8796 21ur-8837
21ur-8844 21ur-8859 21ur-8870 21ur-8889 21ur-8911 21ur-8961 21ur-8973 21ur-8976 21ur-9015 21ur-9016 21ur-9042 21ur-9109 21ur-9115 21ur-9245 21ur-944 21ur-9628 21ur-9639 21ur-9650 21ur-9818 21ur-9930 2RSSE.4 aagr-3 aak-2 aakb-2 aakg-5
aars-1 aars-2 abcf-2 abcf-3 abi-1 abtm-1 acaa-2 acdh-11 acdh-13 acin-1 acl-1 acl-2 acl-6 aco-2 acs-19 acs-2 act-1 act-2 acy-1 adah-1 adh-5 adm-2 adm-4 adpr-1 adr-1
aex-3 agef-1 agl-1 agt-2 AH10.8 AH9.7 aha-1 ahcy-1 ahsa-1 ain-1 aip-1 aipl-1 air-2 aka-1 akap-17A akir-1 akt-2 alfa-1 alg-1 alg-2 alg-5 algn-10 algn-13 algn-14 algn-5
algn-6 alh-1 alh-8 alh-9 alx-1 aly-2 ama-1 aman-2 amph-1 ani-1 anmt-1 anmt-2 anr-35 anr-38 anr-58 ant-1.1 apa-2 apb-1 apd-3 apg-1 app-1 aps-1 aps-2 aps-3 apy-1
aqp-10 aqp-9 arf-1 arf-5 arf-6 ari-1.1 ari-1.4 arid-1 arle-14 arp-1 arp-11 arr-1 arrd-18 arrd-19 arrd-21 arrd-22 arv-1 arx-2 arx-3 arx-6 arx-7 asb-2 asd-1 asg-1 asg-2
ash-2 asna-2 atad-3 atf-4 atf-6 atfs-1 atg-13 atg-16.2 atg-18 atg-2 atg-9 atgp-1 athp-1 atm-1 atp-1 atp-2 atp-3 atp-4 atp-5 attf-2 attf-3 attf-6 atx-2 ave-1 B0019.2
B0024.11 B0035.15 B0035.19 B0035.3 B0041.8 B0041.9 B0205.1 B0205.9 B0207.6 B0212.3 B0212.7 B0212.t1 B0228.7 B0228.t1 B0244.t1 B0244.t2 B0244.t3 B0250.15 B0250.19 B0272.3 B0280.21 B0280.22 B0284.3 B0285.16 B0285.3
B0285.t1 B0303.7 B0334.12 B0334.17 B0344.3 B0344.5 B0344.t2 B0344.t3 B0350.80 B0350.84 B0361.13 B0393.10 B0393.12 B0395.3 B0412.6 B0412.7 B0432.10 B0457.2 B0464.6 B0464.9 B0491.11 B0491.6 B0491.t1 B0491.t2 B0495.9
B0511.17 B0523.6 B0524.6 B0546.4 baf-1 bag-1 bath-36 bath-38 bath-39 bath-40 bath-42 bcl-7 bet-2 bir-1 bir-2 bli-4 bli-6 blmp-1 bltp-3B bmy-1 bop-1 bra-1 bra-2 brc-1 bre-4
btbd-10 btf-1 bub-1 bub-3 bud-13 bud-31 bus-6 C01A2.1 C01B10.9 C01B7.8 C01B9.5 C01C4.5 C01G10.10 C01G10.7 C01G10.9 C01G12.12 C02B10.4 C02B4.13 C02B4.3 C02B4.8 C02B4.t1 C02B4.t2 C02B8.6 C02D4.10 C02D4.8
C02D4.t1 C02D5.2 C02F12.t1 C02F4.9 C02F5.10 C02F5.12 C03A3.2 C03A3.8 C03A3.t1 C03B1.13 C03B1.16 C03F11.4 C03F11.t1 C03H12.1 C04A11.2 C04A11.t1 C04A2.11 C04A2.16 C04A2.t1 C04C11.16 C04C11.8 C04E7.7 C04E7.t1 C04F2.t1 C04G6.12
C04G6.2 C05B10.19 C05B10.21 C05B5.13 C05C10.3 C05C9.t1 C05C9.t2 C05D11.13 C05D2.12 C05D2.13 C05D2.16 C05D2.17 C05G6.t1 C05H8.3 C05H8.4 C06A1.9 C06A5.3 C06A6.14 C06A6.2 C06B3.6 C06B3.7 C06B8.15 C06B8.7 C06B8.t1 C06B8.t2
C06B8.t3 C06E4.16 C06E4.18 C06E4.20 C06E4.t1 C06G1.11 C06G1.15 C06G1.t1 C06G1.t2 C06G1.t3 C06G1.t4 C07A9.14 C07A9.9 C07D8.6 C07H6.2 C07H6.9 C08B11.13 C08D8.3 C08D8.6 C08E8.12 C08F8.13 C08F8.9 C08H9.16 C09B7.2 C09B8.11
C09B9.80 C09B9.t1 C09E7.7 C09G5.7 C09G9.1 C09H10.11 C09H10.13 C09H10.5 C10C6.8 C11D2.4 C11E4.8 C11E4.t1 C11G10.3 C11G10.t1 C12C8.5 C12C8.t1 C12C8.t2 C12C8.t3 C12C8.t5 C12C8.t6 C12D12.1 C13B4.1 C13B4.5 C13B4.t1 C13G3.6
C13G3.8 C14A11.9 C14B1.2 C14B1.3 C14B9.10 C14B9.13 C14B9.14 C14B9.15 C14B9.t1 C14B9.t2 C14C10.8 C14F11.14 C14F11.16 C14F11.26 C14F11.29 C14F11.31 C14F11.t1 C14F5.10 C14F5.11 C15C6.3 C15C6.5 C15C6.t1 C15C7.12 C15F1.15 C15H11.11
C16A11.2 C16A3.11 C16A3.15 C16A3.6 C16C10.4 C16C2.10 C16C2.7 C16C2.9 C16C8.24 C16C8.t1 C16C8.t2 C16D9.10 C16D9.11 C16D9.12 C16D9.13 C16D9.14 C16D9.t2 C16D9.t3 C16H3.3 C16H3.6 C16H3.7 C16H3.t1 C17C3.22 C17C3.23 C17D12.15
C17D12.8 C17D12.t1 C17D12.t2 C17G1.5 C17G1.9 C17G10.14 C17H11.2 C17H12.2 C17H12.32 C17H12.35 C18A11.1 C18A11.13 C18A11.t1 C18A11.t2 C18A3.12 C18A3.14 C18B12.14 C18B12.4 C18B12.9 C18B2.4 C18C4.17 C18D11.3 C18E9.5 C18F10.7 C18H7.16
C23G10.7 C24A11.11 C24A11.12 C24D10.4 C24D10.47 C24D10.6 C24F3.2 C24F3.7 C24G6.10 C24G6.12 C24H11.13 C24H11.2 C24H11.t1 C24H12.4 C25A1.1 C25A1.15 C25A1.16 C25A11.2 C25F6.1 C25F6.10 C25F6.12 C25F6.15 C25F6.t2 C25F6.t3 C26B2.7
C26C6.12 C26D10.3 C26D10.4 C26E6.15 C26F1.13 C26F1.14 C26F1.3 C26G2.7 C26G2.t1 C27A12.12 C27A12.t1 C27C12.1 C27C12.4 C27D8.2 C27D8.3 C27F2.10 C27F2.9 C27H5.9 C27H6.5 C28A5.10 C28A5.11 C28A5.7 C28A5.9 C28A5.t1 C28A5.t2
C28A5.t3 C28G1.2 C28G1.8 C28G1.9 C28G1.t1 C28G1.t4 C28G1.t5 C29A12.1 C29E4.12 C29E4.15 C29F7.2 C29F7.3 C29F7.t2 C29F7.t3 C30B5.2 C30C11.14 C30E1.9 C30H6.9 C31E10.5 C31E10.6 C32D5.11 C33A11.2 C33A12.3 C33A12.4 C33B4.4
C33C12.1 C33E10.9 C33G3.12 C33G3.t2 C34B4.11 C34B4.2 C34B7.1 C34C12.2 C34C12.8 C34C12.9 C34D10.1 C34D10.3 C34E10.10 C34F11.10 C34F6.18 C34F6.7 C34G6.13 C35B8.3 C35D10.10 C35D10.18 C35D10.5 C35E7.4 C35E7.t1 C36A4.12 C36B1.11
C36B1.16 C36B7.6 C36E6.2 C36E8.11 C37A2.8 C37A2.t1 C37C3.16 C37C3.2 C37C3.9 C37H5.15 C37H5.16 C37H5.5 C38C6.9 C38C6.t1 C39D10.1 C39D10.14 C39D10.17 C39D10.t1 C39D10.t2 C39E9.12 C39F7.5 C39F7.7 C40C9.6 C40C9.8 C40C9.t1
C40H5.13 C40H5.t1 C41C4.11 C41C4.15 C41C4.9 C41D11.3 C42D4.18 C42D8.14 C42D8.t1 C43G2.25 C43G2.26 C43G2.30 C43G2.t1 C44B7.11 C44B7.15 C44B7.t1 C44C10.10 C44C10.11 C44C10.7 C45B11.8 C45B11.9 C45G9.11 C45G9.2 C46C11.5 C46C2.12
C46C2.2 C46C2.7 C46C2.8 C46F11.4 C47C12.8 C47D12.2 C47E8.4 C47E8.t1 C47G2.3 C47G2.4 C47G2.6 C48C5.t1 C48C5.t2 C48C5.t3 C49A9.10 C49C3.15 C49F5.t1 C49F8.10 C49H3.14 C49H3.15 C49H3.3 C50B6.3 C50E3.5 C50F4.4 C51E3.12
C51F7.3 C51F7.4 C52B9.16 C52E12.8 C52E12.t1 C52E12.t2 C52E12.t3 C52E4.14 C52E4.7 C52E4.8 C52G5.t1 C53A5.13 C53A5.18 C53B4.3 C53B7.8 C53C11.7 C53C7.t1 C53C7.t2 C53D5.5 C53H9.2 C53H9.3 C54C6.8 C54C6.9 C54E4.10 C54H2.10
C55A6.1 C55A6.10 C56A3.4 C56A3.5 C56C10.14 C56C10.15 C56G2.15 cacn-1 calf-1 calu-1 calu-2 cap-1 cap-2 car-1 cas-1 cash-1 cav-2 cbl-1 cbp-1 cbpl-1 ccar-1 ccch-1 ccch-3 ccd-5 ccdc-12
ccdc-47 cchl-1 ccm-3 ccr-4 cct-1 cct-2 cct-5 cct-6 cct-7 cct-8 ccz-1 cdap-2 cdc-14 cdc-37 cdc-42 cdc-48.1 cdc-48.2 cdc-6 cdc-73 cdgs-1 cdk-1 cdk-11.2 cdk-12 cdk-5 cdk-7
cdk-8 cdk-9 cdkr-3 cdl-1 cdt-1 cebp-1 cebp-2 cec-1 cec-3 cec-5 cec-7 ced-5 ced-9 cee-1 ceh-100 ceh-2 ceh-20 ceh-21 ceh-38 ceh-39 ceh-43 cel-1 cept-2 cert-1 cest-5.1
cey-2 cey-4 cfim-1 cfim-2 cgh-1 chaf-1 chaf-2 chat-1 chc-1 chch-3 chd-1 chd-7 chin-1 chk-1 chmp-7 chp-1 chst-1 chup-1 ciao-1 ciao-2B cic-1 cids-2 cisd-3.1 cisd-3.2 cit-1.1
cit-1.2 citk-1 citk-2 cku-80 clec-104 clec-53 clec-57 clh-5 clic-1 clpp-1 cls-2 cls-3 clsp-1 clu-1 cmtr-1 cmtr-2 cnb-1 cnk-1 cnnm-2 cnt-1 coa-3 coa-4 coa-5 coel-1 cogc-2
cogc-3 cogc-4 cogc-8 coh-1 col-185 col-2 col-38 col-63 col-71 col-72 col-8 col-93 com-1 copa-1 copb-2 copd-1 cope-1 copg-1 copz-1 coq-3 coq-5 cor-1 cox-10 cox-14 cox-4
cox-5A cox-5B cox-6A cox-6B cox-6C cpf-1 cpf-2 cpg-1 cpg-8 cpi-2 cpn-3 cpr-9 cpsf-1 cpt-2 cpz-1 crh-1 crml-1 crn-1 crn-4 crn-7 crp-1 crt-1 csa-1 csb-1 csc-1
csn-1 cTel55X.1 ctf-4 ctf-8 ctns-1 cts-1 cul-3 cul-4 cup-14 cup-2 cup-5 cutl-23 cwc-15 cwf-19L1 cyb-1 cyc-1 cyc-2.1 cye-1 cyk-3 cyk-4 cyl-1 cyn-1 cyn-10 cyn-12 cyn-3
cyn-4 cyn-7 cyn-8 cyp-13A2 cyp-25A4 cyp-43A1 cytb-5.1 czw-1 D1005.10 D1005.4 D1007.15 D1007.20 D1007.22 D1009.7 D1009.t1 D1009.t2 D1037.1 D1046.11 D1046.16 D1046.6 D1046.t1 D1069.3 D1073.2 D1073.3 D1086.3
D2005.4 D2021.5 D2021.6 D2024.4 D2096.14 dab-1 dad-1 daf-1 daf-10 daf-14 daf-19 daf-31 daf-41 dagl-2 dao-5 dap-1 dbt-1 dcaf-1 dcap-1 dcn-1 dcp-66 dcs-1 ddb-1 ddp-1 ddx-15
ddx-17 ddx-19 ddx-23 dhc-1 dhhc-1 dhhc-10 dhhc-14 dhhc-3 dhhc-4 dhhc-7 dhs-1 dhs-11 dhs-2 dhs-25 dhs-28 dhs-8 dib-1 dif-1 din-1 disl-2 dkc-1 DL2.1 DL2.2 dlat-1 dlat-2
dlc-1 dld-1 dli-1 dlk-1 dlst-1 dna-2 dnbp-1 dnc-2 dnc-3 dnc-4 dnj-1 dnj-10 dnj-11 dnj-12 dnj-13 dnj-14 dnj-16 dnj-19 dnj-22 dnj-28 dnj-29 dnj-5 dnj-7 dnj-9 dnpp-1
dnsn-1 dock-11 dot-1.1 dpff-1 dph-2 dph-3 dpl-1 dpm-3 dpsm-1 dpy-22 dpy-23 dpy-26 dpy-27 dpy-30 drap-1 drh-1 drr-2 dscc-1 dsh-2 duo-3 dus-2 duxl-1 dvc-1 DY3.8 dyf-3
dyn-1 E01A2.9 E01B7.2 E01G4.7 E01H11.t1 E02D9.1 E02H1.1 E02H9.4 E03E2.2 E03E2.t1 E03E2.t3 E03H4.8 E03H4.9 E04F6.6 eaf-1 ears-2 eas-1 eat-16 ech-2 ech-4 ech-5 eco-1 ecps-1 edc-4 eea-1
eef-1A.1 eef-1A.2 eef-1B.1 eef-1B.2 eef-1G eef-2 eel-1 eelo-1 eelo-2 efl-1 egg-5 egl-10 egl-3 egl-30 egl-45 egli-1 ego-2 egrh-2 ehbp-1 ehs-1 eif-1 eif-1.A eif-2Bbeta eif-2Bgamma eif-2gamma
eif-3.B eif-3.C eif-3.D eif-3.E eif-3.G eif-3.H eif-3.I eif-3.J eif-4A3 eif-6 ekl-1 ekl-4 ekl-5 ekl-6 elb-1 elof-1 elpc-1 elpc-2 elpc-4 elt-2 emb-1 emb-4 emc-1 emc-6 emre-1
enee-1 enri-1 ent-6 enu-3.1 enu-3.3 enu-3.5 eor-2 epc-1 epg-5 epg-6 epg-7 epg-8 epg-9 epn-1 erd-2.2 erfa-1 erfa-3 ergi-3 erh-1 eri-3 erp-44.1 etfb-1 etr-1 ets-4 ets-6
evl-14 exo-1 exoc-7 exoc-8 exos-2 exos-3 exos-4.1 exos-7 exos-8 exos-9 F01D4.5 F01D5.12 F01D5.14 F01F1.3 F01G12.15 F01G12.t1 F01G4.4 F01G4.6 F02C12.1 F02C12.3 F02D10.11 F02D10.12 F02D10.14 F02D10.t2 F02E11.t1
F02E9.1 F02E9.3 F02E9.5 F02H6.72 F02H6.t1 F07C3.9 F07E5.5 F07F6.2 F07F6.8 F07H5.5 F08B6.1 F08B6.6 F08D12.12 F08F3.8 F08G12.3 F08G2.10 F08G2.11 F08G2.13 F08G2.4 F08G2.5 F08G5.18 F08G5.3 F08G5.t1 F08G5.t2 F08G5.t3
F08H9.11 F09A5.11 F09B9.7 F09B9.t1 F09C8.2 F09E5.10 F09E5.11 F09E5.18 F09E5.22 F09E5.3 F09E5.8 F09E5.9 F09F7.6 F09G2.14 F09G2.2 F09G8.7 F10C1.16 F10C1.17 F10C1.18 F10C1.t1 F10C1.t2 F10C2.12 F10D7.5 F10E7.12 F10E7.3
F10E7.5 F10E9.11 F10E9.3 F10E9.4 F10E9.5 F10E9.7 F10G7.9 F11A1.t2 F11A10.6 F11A10.9 F11A6.15 F11A6.3 F11C3.1 F11G11.5 F11H8.6 F11H8.t1 F12A10.8 F12D9.13 F12D9.18 F12D9.5 F12D9.7 F12D9.t1 F12D9.t2 F12D9.t3 F12D9.t4
F12D9.t6 F12F6.11 F12F6.13 F12F6.14 F12F6.17 F13A7.14 F13B12.1 F13C5.1 F13C5.2 F13D11.13 F13D11.9 F13E6.1 F13G11.145 F13G3.10 F13G3.6 F13G3.7 F13H8.2 F14B4.4 F14B4.t1 F14B4.t2 F14B6.t2 F14B8.6 F14B8.t1 F14E5.2 F14H8.10
F14H8.8 F14H8.t1 F15A8.17 F15A8.19 F15A8.t1 F15A8.t2 F15B9.14 F15B9.t1 F15D3.t1 F15G9.8 F15G9.t1 F15G9.t2 F16A11.7 F16A11.9 F16B12.6 F17A2.t1 F17C11.15 F17C11.21 F17C11.24 F17C8.10 F17E5.2 F17H10.1 F17H10.8 F17H10.t1 F18A1.7
F18C5.13 F18C5.14 F18C5.t1 F18G5.6 F18G5.t1 F18G5.t2 F19B10.1 F19B2.5 F19C6.11 F19C6.2 F19F10.11 F19H6.t1 F19H8.6 F19H8.t1 F20D1.13 F20D1.15 F20D1.3 F20D12.10 F20D12.12 F20H11.4 F21A3.10 F21A3.t2 F21C10.10 F21C3.t1 F21D12.3
F21D5.7 F21F3.6 F22B3.16 F22B3.19 F22B7.16 F22B7.t1 F22D3.4 F22D3.7 F22D6.14 F22D6.8 F22D6.9 F22E12.10 F22E12.9 F22F1.10 F22F1.5 F22F1.6 F22F1.9 F22F1.t1 F22F1.t3 F22F1.t4 F22F1.t5 F22F1.t6 F22F1.t7 F22F7.2 F22F7.7
F22F7.8 F22G12.4 F22G12.t1 F23A7.t1 F23B12.10 F23D12.t1 F23D12.t2 F23H11.2 F23H11.5 F25B4.4 F25B5.3 F25B5.6 F25D1.10 F25D1.11 F25D7.11 F25D7.9 F25E5.1 F25F2.1 F25F6.2 F25F6.3 F25F6.4 F25F6.t1 F25F6.t2 F25G6.9 F25H2.15
F25H2.4 F25H5.9 F25H9.7 F26A1.1 F26A3.7 F26D11.16 F26E4.14 F26E4.16 F26E4.17 F26E4.7 F26F2.7 F26F4.14 F26F4.8 F26F4.9 F26G1.1 F27C1.16 F27C1.17 F27C1.2 F27D4.4 F27D4.7 F27D9.9 F28C1.10 F28C1.11 F28C1.3 F28C10.3
F28C6.11 F28D1.13 F28F5.t1 F28F8.11 F28F8.7 F28F8.t2 F28F8.t4 F28H6.4 F28H6.7 F28H6.8 F28H6.9 F28H6.t1 F28H6.t2 F28H6.t3 F28H6.t5 F28H6.t6 F29A7.3 F29A7.6 F29B9.11 F29C4.12 F29C4.9 F29C4.t1 F29F11.15 F29F11.21 F29G6.4
F29G9.10 F30A10.9 F30H5.4 F31A3.5 F31B12.3 F31B12.6 F31B12.t1 F31D4.2 F31E8.8 F31F7.5 F31F7.6 F31F7.8 F32A11.1 F32A5.8 F32A6.12 F32A6.t1 F32B4.t1 F32B5.9 F32B6.14 F32D8.13 F32D8.14 F32D8.5 F32D8.7 F32E10.10 F32H2.10
F33A8.4 F33C8.7 F33C8.9 F33D11.15 F33D11.t2 F33H2.3 F33H2.8 F34D10.3 F34H10.7 F34H10.t1 F35A5.10 F35A5.8 F35A5.t1 F35C11.4 F35D11.4 F35F10.1 F35F11.4 F35G12.7 F35G2.3 F35H8.10 F35H8.t1 F36A2.7 F36A2.9 F36D4.11 F36D4.5
F36H1.13 F36H12.14 F36H12.65 F36H12.66 F37C4.5 F37F2.2 F37F2.4 F37H8.2 F37H8.6 F38A1.8 F38A5.2 F38A6.6 F38A6.7 F38B7.15 F38B7.16 F38E11.10 F38E11.14 F38E11.24 F38E11.25 F38E11.9 F38G1.t2 F38H4.16 F39B1.5 F39B1.t1 F39B2.14
F39B2.3 F39C12.1 F39D8.3 F39E9.10 F39G3.3 F39H11.1 F39H2.3 F40B5.2 F40E3.7 F40F11.3 F40F4.7 F40F8.1 F40F8.11 F40F9.14 F40F9.15 F41A4.3 F41A4.t1 F41D9.15 F41D9.6 F41D9.t1 F41D9.t2 F41D9.t3 F41D9.t4 F41H10.3 F41H10.4
F42A10.12 F42A10.5 F42A10.9 F42A10.t1 F42A10.t2 F42A6.6 F42A9.11 F42C5.14 F42C5.16 F42D1.t1 F42F12.14 F42F12.t1 F42G2.10 F42G2.9 F42G2.t1 F42G8.16 F43A11.8 F43C11.14 F43C11.6 F43C9.5 F43C9.t1 F43E2.1 F43G6.16 F43G6.3 F43G6.8
F44A2.10 F44A2.t1 F44B9.11 F44B9.8 F44E2.3 F44E2.7 F44E2.8 F44E2.9 F44E5.14 F44E5.4 F44E5.5 F44E7.13 F44E7.17 F44E7.3 F44E7.4 F44E7.5 F44E7.9 F44G4.3 F45B8.9 F45E4.6 F45F2.10 F45H7.t1 F46B6.15 F46C5.9 F46F2.12
F46G11.11 F46G11.14 F46G11.19 F46G11.t1 F46G11.t2 F46H5.2 F46H5.4 F47B10.11 F47B7.10 F47B7.2 F47C8.4 F47D12.9 F47F6.13 F47F6.15 F47G4.13 F47G4.9 F47G6.6 F47G6.t1 F47G9.6 F48A11.4 F48B9.8 F48C1.12 F48C1.13 F48C1.3 F48E3.11
F48E8.8 F48F7.6 F48G7.4 F49C12.9 F49D11.12 F49D11.13 F49D11.t1 F49D11.t2 F49E2.2 F49E2.5 F49E2.8 F49E2.t1 F52B10.13 F52B10.15 F52B11.5 F52C12.2 F52C9.10 F52C9.t1 F52D10.12 F52D10.7 F52D10.9 F52D2.7 F52E1.15 F52E1.16 F52E10.7
F52E10.8 F52E10.t5 F52H2.1 F52H2.10 F52H2.13 F52H2.5 F52H2.t2 F53A2.9 F53B1.2 F53B2.8 F53B3.8 F53C3.6 F53E10.6 F53F8.10 F53F8.5 F53F8.t1 F53G12.12 F53G12.15 F53G12.16 F53H2.3 F53H4.4 F54A3.10 F54C4.4 F54C9.12 F54C9.14
F54C9.16 F54C9.17 F54D10.5 F54D11.4 F54D5.18 F54D5.22 F54D5.9 F54D8.6 F54D8.7 F54E4.11 F54E4.14 F54E4.17 F54E7.10 F54E7.11 F54F2.13 F54H12.9 F55A11.1 F55A11.10 F55A11.11 F55A11.13 F55C10.8 F55F10.1 F55F3.8 F55F3.t1 F55F3.t2
F55F8.3 F55G7.1 F55G7.6 F55G7.t2 F56A8.10 F56A8.3 F56B3.11 F56C11.3 F56C3.t1 F56C9.10 F56D2.9 F56F3.10 F56F3.11 F56F3.t1 F56F4.10 F56F4.t1 F56F4.t2 F56G4.6 F56H9.2 F57A10.2 F57A8.9 F57B10.17 F57B9.1 F57C2.5 F57F5.7
F57F5.t1 F57G12.1 F57G12.12 F57G12.6 F57H12.10 F58A3.6 F58B3.6 F58D5.5 F58D5.t1 F58F12.1 F58G1.11 F58G1.12 F58G1.2 F58H1.3 F59A2.5 F59A6.11 F59A7.8 F59B10.7 F59C12.10 F59C12.11 F59C12.7 F59C12.9 F59C12.t2 F59C12.t3 F59C6.15
F59C6.18 F59C6.19 F59E12.14 F59F3.10 F59G1.11 F59G1.4 fahd-1 famh-136 fan-1 farl-11 fars-1 fars-3 fat-3 fau-1 fbp-1 fbxa-124 fbxa-218 fbxa-3 fbxa-76 fbxa-77 fbxa-90 fbxb-58 fbxb-72 fbxb-85 fbxc-19
fbxc-23 fbxc-44 fbxl-2 fbxl-3 fcd-2 fce-2 fdx-2 fem-2 fib-1 figl-1 fip-1 fipp-1 fipr-17 fitm-2 fkb-1 fkb-2 fkb-6 fkh-7 flap-1 fld-1 fli-1 flwr-1 fnta-1 fntb-1 frg-1
frm-10 frm-2 ftn-1 ftt-2 fubl-1 fubl-2 fubl-3 fum-1 fust-1 fzy-1 gad-1 gakh-1 gap-3 gbf-1 gcc-1 gclm-1 gcn-1 gcn-2 gcy-33 gcy-35 gda-1 gei-14 gei-6 ger-1 gex-3
gex-4 gfi-3 gfm-1 gfrl-1 gid-1 gid-7 gid-8 git-1 gld-3 gldi-2 gldi-4 gldi-8 gldr-2 glel-1 glit-1 glo-4 glr-6 glt-3 gly-12 gly-13 gly-5 gly-7 gly-9 gmeb-1 gmn-1
gmpr-1 gmps-1 gna-1 gob-1 golg-4 golg-5 gon-4 gpa-1 gpa-7 gpa-9 gpap-1 gpb-2 gphr-1 gpr-2 grk-1 grld-1 grp-1 gsa-1 gsox-1 gsp-2 gsr-1 gss-1 gst-20 gst-27 gst-43
gst-7 gsy-1 gtap-2 gtbp-1 gtf-2E2 gtf-2H3 gtsf-1 gut-2 gyf-1 H03A11.10 H06A10.3 H06A10.t1 H06I04.11 H06I04.12 H06I04.13 H06I04.8 H06I04.9 H08J11.11 H08J11.13 H08J11.5 H08J11.7 H08J11.t1 H08J11.t2 H08J11.t3 H08J11.t4
H08J11.t5 H09I01.2 H09I01.4 H10E21.1 H13N06.10 H13N06.9 H14A12.8 H14E04.2 H21P03.7 H27M09.5 H27M09.6 H27M09.7 H28G03.2 H35B03.2 H35N09.2 H35N09.3 H35N09.t1 H35N09.t2 H37A05.6 H41C03.3 hach-1 hacl-1 haf-3 haf-6 ham-3
har-1 hat-1 hcp-3 hcp-6 hda-1 hda-11 hda-6 hel-1 hex-3 hgap-1 hgap-2 hgrs-1 hid-1 hil-2 hil-3 him-10 him-17 hinf-1 hip-1 hira-1 his-24 his-3 his-31 his-32 his-37
his-4 his-41 his-42 his-5 his-59 his-6 his-60 his-61 his-62 his-63 his-64 his-67 his-68 his-72 hlh-11 hlh-30 hmbx-1 hmg-11 hmg-12 hmg-20 hmg-4 hmg-6 hmgr-1 hmgs-1 hmp-1
hphd-1 hpo-18 hpo-29 hpo-32 hpo-34 hpo-35 hpo-9 hpr-17 hpr-9 hrg-1 hrpa-1 hrpf-1 hrpf-2 hrpk-1 hrpl-1 hrpr-1 hrpu-1 hrpu-2 hsb-1 hsp-1 hsp-110 hsp-3 hsp-6 hsp-60 hsp-90
hsr-9 hst-2 hst-6 htt-1 htz-1 hum-5 hut-1 hxk-2 hxk-3 hyl-1 hyls-1 icap-1 icd-1 icd-2 icp-1 idh-2 idha-1 idhb-1 idhg-1 idpp-5 ifc-2 ife-2 ife-4 ifet-1 iff-1
iff-2 ifg-1 ifo-1 ift-43 ify-1 igcm-3 ile-1 ile-2 ilkp-1 ima-1 ima-2 ima-3 imb-1 imb-2 imb-3 immp-1 immt-1 impt-1 inf-1 ins-39 intk-1 ints-1 ints-11 ints-2 ints-3
ints-4 ints-5 ints-8 ints-9 inx-12 ipla-2 ipla-6 ippk-1 ire-1 iscu-1 islo-1 isp-1 isw-1 isy-1 itsn-1 ivd-1 ivns-1 jhdm-1 jkk-1 jmjc-1 jmjd-1.2 jmjd-4 jtr-1 jun-1 K01G5.10
K01G5.11 K02A4.4 K02A4.9 K02A4.t1 K02A4.t2 K02A6.3 K02B12.11 K02B12.t1 K02B9.6 K02B9.9 K02C4.2 K02C4.7 K02C4.8 K02D7.8 K02D7.t1 K02E10.4 K02E10.6 K02E11.13 K02E11.t1 K02E2.11 K02E2.12 K02E2.6 K02F2.11 K02F3.13 K02F3.2
K03B8.18 K03B8.t1 K03H1.18 K03H1.19 K03H1.7 K04A8.t2 K04A8.t3 K04C1.2 K04C2.10 K04C2.11 K04C2.t1 K04C2.t3 K04D7.17 K04D7.8 K04F10.3 K04F10.7 K04G7.1 K05C4.2 K05C4.7 K05F1.6 K06A4.13 K06A4.t1 K06A5.10 K06G5.6 K06H7.2
K06H7.7 K07A1.10 K07A1.19 K07A1.t1 K07A3.4 K07A3.5 K07A9.5 K07B1.7 K07C10.2 K07C10.5 K07C10.6 K07C10.t1 K07C5.11 K07C5.13 K07C5.2 K07C5.3 K07D4.1 K07D4.2 K07E3.1 K07E3.2 K07E3.4 K07H8.14 K08A8.4 K08A8.8 K08B12.6
